Pathway: IL8- and CXCR1-mediated signaling events
Species: Rattus norvegicus
Database: NCI-Nature Pathway Interaction Database, Enrichment Map gene sets
Note: members projected from human orthologs

Genes (26):
Akt1, Arrb1, Arrb2, Cbl, Cxcr1, Dnm1, Fgr, Gna14, Gna15, Gnai2, Gnb1, Grk2, Hck, Lyn, Pdpk1, Pik3cg, Pik3r6, Plcb1, Plcb2, Plcb3, Pld1, Prkca, Prkcb, Prkce, Prkcg,
Rab5a
